Gene list: MOLM16
Species: Homo sapiens
Database: Harmonizome dataset CCLE Cell Line Gene Mutation Profiles
Description: Human acute myeloid leukemia cell line; established in 1999 from the peripheral blood of a 77-year-old Japanese woman at relapse of acute myeloid leukemia (AML M0) after failed chemotherapy. (BRENDA Tissue and Enzyme Source Ontology, BTO_0004176)
Set type: cell line
Association: gene-cell line associations by mutation of gene in cell line
Measurement: gene mutation by hybrid capture sequencing

Genes (73):
- OBSCN (obscurin, cytoskeletal calmodulin and titin-interacting RhoGEF)
- AMHR2 (anti-Mullerian hormone receptor type 2)
- KMT2A (lysine methyltransferase 2A)
- KALRN (kalirin RhoGEF kinase)
- ADGRG4 (adhesion G protein-coupled receptor G4)
- HSP90B1 (heat shock protein 90 beta family member 1)
- RPN1 (ribophorin I)
- ETV1 (ETS variant transcription factor 1)
- ILK (integrin linked kinase)
- EDN1 (endothelin 1)
- EML4 (EMAP like 4)
- KAT6A (lysine acetyltransferase 6A)
- FLI1 (Fli-1 proto-oncogene, ETS transcription factor)
- PAX3 (paired box 3)
- CEP43 (centrosomal protein 43)
- MYLK (myosin light chain kinase)
- KAT6B (lysine acetyltransferase 6B)
- MAML3 (mastermind like transcriptional coactivator 3)
- PTCH2 (patched 2)
- MYO3A (myosin IIIA)
- GRIA3 (glutamate ionotropic receptor AMPA type subunit 3)
- CREB3L2 (cAMP responsive element binding protein 3 like 2)
- ARNT (aryl hydrocarbon receptor nuclear translocator)
- PARP1 (poly(ADP-ribose) polymerase 1)
- RASGRF1 (Ras protein specific guanine nucleotide releasing factor 1)
- AKAP9 (A-kinase anchoring protein 9)
- RECQL4 (RecQ like helicase 4)
- MAML2 (mastermind like transcriptional coactivator 2)
- AURKC (aurora kinase C)
- FGFR3 (fibroblast growth factor receptor 3)
- LIMK2 (LIM domain kinase 2)
- HERC2 (HECT and RLD domain containing E3 ubiquitin protein ligase 2)
- EPHA6 (EPH receptor A6)
- NCOA3 (nuclear receptor coactivator 3)
- RIPK2 (receptor interacting serine/threonine kinase 2)
- AKAP12 (A-kinase anchoring protein 12)
- FANCI (FA complementation group I)
- EPHA8 (EPH receptor A8)
- MECOM (MDS1 and EVI1 complex locus)
- NR1H2 (nuclear receptor subfamily 1 group H member 2)
- AIFM1 (apoptosis inducing factor mitochondria associated 1)
- DGKB (diacylglycerol kinase beta)
- PRKDC (protein kinase, DNA-activated, catalytic subunit)
- ITPR2 (inositol 1,4,5-trisphosphate receptor type 2)
- SEPTIN6 (septin 6)
- VEGFC (vascular endothelial growth factor C)
- TTN (titin)
- CIT (citron rho-interacting serine/threonine kinase)
- RPS6KL1 (ribosomal protein S6 kinase like 1)
- GUCY2F (guanylate cyclase 2F, retinal)
- ROBO2 (roundabout guidance receptor 2)
- PDE4DIP (phosphodiesterase 4D interacting protein)
- AAK1 (AP2 associated kinase 1)
- MSH3 (mutS homolog 3)
- ROBO1 (roundabout guidance receptor 1)
- CLTCL1 (clathrin heavy chain like 1)
- NPR1 (natriuretic peptide receptor 1)
- MAPK3 (mitogen-activated protein kinase 3)
- CREBBP (CREB binding lysine acetyltransferase)
- HNF1A (HNF1 homeobox A)
- CNTN6 (contactin 6)
- MAPKBP1 (mitogen-activated protein kinase binding protein 1)
- IRS1 (insulin receptor substrate 1)
- ADAMTS18 (ADAM metallopeptidase with thrombospondin type 1 motif 18)
- ADAM28 (ADAM metallopeptidase domain 28)
- EGF (epidermal growth factor)
- GUCY2C (guanylate cyclase 2C)
- NCAM1 (neural cell adhesion molecule 1)
- PIK3C2G (phosphatidylinositol-4-phosphate 3-kinase catalytic subunit type 2 gamma)
- STK25 (serine/threonine kinase 25)
- TRPS1 (transcriptional repressor GATA binding 1)
- TRIM33 (tripartite motif containing 33)
- TP53 (tumor protein p53)
